19325563-Table1a
Homo sapiens, Harmonizome dataset GeneSigDB Published Gene Signatures

Study: PMID:19325563
Link: http://genesigdb.org/genesigdb/signaturedetail.jsp?signatureId=19325563-Table1a
Set type: PubMedID
Association: gene-PubMedID associations by PubMedID of publication reporting gene signature
Measurement: association by data aggregation

Genes (15):
- ACOX2 (acyl-CoA oxidase 2)
- ACTA1 (actin alpha 1, skeletal muscle)
- AQP7 (aquaporin 7)
- ATP1B1 (ATPase Na+/K+ transporting subunit beta 1)
- CARD9 (caspase recruitment domain family member 9)
- CSDC2 (cold shock domain containing C2)
- DBP (D-box binding PAR bZIP transcription factor)
- ENO1 (enolase 1)
- FHL1 (four and a half LIM domains 1)
- ILF3 (interleukin enhancer binding factor 3)
- LMAN1 (lectin, mannose binding 1)
- NR1D1 (nuclear receptor subfamily 1 group D member 1)
- SCN5A (sodium voltage-gated channel alpha subunit 5)
- SLC3A1 (solute carrier family 3 member 1)
- USP2 (ubiquitin specific peptidase 2)
